Astro_55, allen brain
Homo sapiens, Human Reference Atlas ASCT+B tables

Located in: gray matter of forebrain
Organ: allen brain
References: Siletti, Kimberly et al. 2022. "Transcriptomic diversity of cell types across the adult human brain." bioRxiv. https://doi.org/10.1101/2022.10.12.511898; https://doi.org/10.1101/2022.10.12.511898

Gene markers (3):
- FGFR3 (fibroblast growth factor receptor 3)
- HPSE2 (heparanase 2 (inactive))
- WIF1 (Wnt inhibitory factor 1)
